Disease: encephalopathy, acute, infection-induced (herpes-specific), susceptibility to, 7
Species: Homo sapiens
Database: GenCC gene-disease validity submissions
Identifier: MONDO:0014680

Genes (1):
- IRF3 (interferon regulatory factor 3): moderate (autosomal dominant, PanelApp Australia) PMID:26513235
